Organism: Homo sapiens
Source: Enrichr library PhenGenI Association 2021
Set type: genes mapped to variants associated with a trait
Resource: https://www.ncbi.nlm.nih.gov/gap/phegeni

Genes (28):
- RPL17P25 (ribosomal protein L17 pseudogene 25)
- ANGPT4 (angiopoietin 4)
- ARIH1 (ariadne RBR E3 ubiquitin protein ligase 1)
- LINC01099 (long independently transcribed non-coding RNA 1099)
- SALL4P1 (spalt like transcription factor 4 pseudogene 1)
- TENT5A (terminal nucleotidyltransferase 5A)
- SACK1E (scaffolding CK1 anchoring protein E)
- MSX2 (msh homeobox 2)
- TOMM40 (translocase of outer mitochondrial membrane 40)
- ZAP70 (zeta chain of T cell receptor associated protein kinase 70)
- MAP2K5 (mitogen-activated protein kinase kinase 5)
- SEMA3C (semaphorin 3C)
- TSN (translin)
- C4BPAP2 (C4BPA pseudogene 2)
- PER3P1 (PER3 pseudogene 1)
- PUS1 (pseudouridine synthase 1)
- BCL10 (BCL10 immune signaling adaptor)
- HSPA8P8 (heat shock protein family A (Hsp70) member 8 pseudogene 8)
- CNTNAP5 (contactin associated protein family member 5)
- KRT8P21 (keratin 8 pseudogene 21)
- CD55 (CD55 molecule (Cromer blood group))
- HIGD1AP3 (HIG1 hypoxia inducible domain family member 1A pseudogene 3)
- DDAH1 (dimethylarginine dimethylaminohydrolase 1)
- LINC01098 (long independently transcribed non-coding RNA 1098)
- HGF (hepatocyte growth factor)
- LRRIQ3 (leucine rich repeats and IQ motif containing 3)
- ABCA1 (ATP binding cassette subfamily A member 1)
- GPBP1 (GC-rich promoter binding protein 1)

Gene set: Neurodegenerative Diseases
